Organism: Homo sapiens
Source: DisGeNET, all sources
Class: Mental or Behavioral Dysfunction

Score 0.3 or more (25):
- CACNA1C (calcium voltage-gated channel subunit alpha1 C)
- CAT (catalase)
- CRHR1 (corticotropin releasing hormone receptor 1)
- EDN1 (endothelin 1)
- FKBP5 (FKBP prolyl isomerase 5)
- IFI6 (interferon alpha inducible protein 6)
- GAD1 (glutamate decarboxylase 1)
- GAD2 (glutamate decarboxylase 2)
- GALR1 (galanin receptor 1)
- NR4A1 (nuclear receptor subfamily 4 group A member 1)
- HTR2A (5-hydroxytryptamine receptor 2A)
- IL2 (interleukin 2)
- MPO (myeloperoxidase)
- RELN (reelin)
- SLC6A4 (solute carrier family 6 member 4)
- SOD2 (superoxide dismutase 2)
- TAC1 (tachykinin precursor 1)
- XDH (xanthine dehydrogenase)
- GALR3 (galanin receptor 3)
- GALR2 (galanin receptor 2)
- ISG15 (ISG15 ubiquitin like modifier)
- IFI44L (interferon induced protein 44 like)
- GAL (galanin and GMAP prepropeptide)
- TPH2 (tryptophan hydroxylase 2)
- FREM3 (FRAS1 related extracellular matrix 3)

Disease: Psychosis, Involutional
UMLS: C1571984
